# enzyme activator activity

Organism: Candida parapsilosis CDC317
Source: Gene Ontology annotations
Aspect: molecular function
Evidence codes: IEA electronic annotation

A molecular function regulator that increases a catalytic activity.

Genes annotated directly (1):
- DAP1 (Dap1p): enables, IEA

Further genes annotated to more specific terms (27):
CDC20, CDC42, CDH1, CKB2, CKS1, CLB2, CPAR2_103020, CPAR2_106810, CPAR2_107170, CPAR2_107710, CPAR2_108820, CPAR2_204410, CPAR2_205510, CPAR2_303490, CPAR2_405650, CPAR2_503300, CPAR2_704240, DBF4, GCN1, GPA2, MOB1, NPR2, RHB1, RRD1, TFB3,
TSC2, YRB1

Identifier: GO:0008047
Parent terms: is a enzyme regulator activity; is a molecular function activator activity
Child terms with annotated genes: GTPase activator activity (6); acetyltransferase activator activity (1); cyclase activator activity (1); kinase activator activity (11); phosphatase activator activity (4); ubiquitin-protein transferase activator activity (3); recombinase activator activity (1)
